GO term: acetylcholine receptor activator activity
Species: Macaca mulatta
Database: Gene Ontology annotations
Description: Interacting (directly or indirectly) with acetylcholine receptors such that the proportion of receptors in the active form is increased.
Identifier: GO:0030549
Parent terms: is a signaling receptor activator activity; is a acetylcholine receptor regulator activity
Aspect: molecular function
Evidence codes: IBA biological aspect of ancestor; IEA electronic annotation

Genes annotated directly (3):
- CDK5 (cyclin dependent kinase 5): enables, IEA
- SLURP1 (secreted LY6/PLAUR domain containing 1): enables, IBA; IEA
- LOC100427419 (lymphocyte antigen 6G6e): enables, IBA
